Gene list: PMC5593680 F3
Species: Homo sapiens
Database: Enrichr library PFOCR Pathways 2023
Study: PMC5593680
Set type: genes read from a pathway figure of a published paper
Resource: https://pfocr.wikipathways.org/

Genes (9):
- ACLY (ATP citrate lyase)
- ATM (ATM serine/threonine kinase)
- EGFR (epidermal growth factor receptor)
- FAS (Fas cell surface death receptor)
- KRAS (KRas proto-oncogene, GTPase)
- MTOR (mechanistic target of rapamycin kinase)
- RHEB (Ras homolog, mTORC1 binding)
- SCAP (SREBF chaperone)
- TSC2 (TSC complex subunit 2)
